Organism: Sus scrofa
Source: Gene Ontology annotations
Aspect: cellular component
Evidence codes: IBA biological aspect of ancestor

Genes annotated directly: is active in, IBA (5):
- DBNL (drebrin like)
- RSL1D1 (ribosomal L1 domain containing 1)
- COTL1 (coactosin like F-actin binding protein 1)
- HCLS1 (hematopoietic cell-specific Lyn substrate 1)
- CTTN (cortactin)

Further genes annotated to more specific terms (70):
- ABITRAM (actin binding transcription modulator)
- ANG (angiogenin)
- APP (amyloid beta precursor protein)
- CBARP (CACN subunit beta associated regulatory protein)
- CD2AP (CD2 associated protein)
- CDK5R1 (cyclin dependent kinase 5 regulatory subunit 1)
- CDK5R2 (cyclin dependent kinase 5 regulatory subunit 2)
- CFL1 (cofilin 1)
- CIB1 (calcium and integrin binding 1)
- CIB3 (calcium and integrin binding family member 3)
- CIB4 (calcium and integrin binding family member 4)
- CNR1 (cannabinoid receptor 1)
- CRTAC1 (cartilage acidic protein 1)
- DBN1 (drebrin 1)
- DPYSL3 (dihydropyrimidinase like 3)
- DSCAM (DS cell adhesion molecule)
- DVL1 (dishevelled segment polarity protein 1)
- ELAVL4 (ELAV like RNA binding protein 4)
- EPS8 (EGFR pathway substrate 8, signaling adaptor)
- EXOC3 (exocyst complex component 3)
- EXOC7 (exocyst complex component 7)
- EXOC8 (exocyst complex component 8)
- FKBP15 (FKBP prolyl isomerase family member 15)
- FLRT3 (fibronectin leucine rich transmembrane protein 3)
- FMR1 (Fragile X messenger ribonucleoprotein 1)
- FRMD7 (FERM domain containing 7)
- GAP43 (growth associated protein 43)
- GPM6A (glycoprotein M6A)
- GRM6 (glutamate metabotropic receptor 6)
- IGF2BP1 (insulin like growth factor 2 mRNA binding protein 1)
- INPP5J (inositol polyphosphate-5-phosphatase J)
- KIF21A (kinesin family member 21A)
- KIF21B (kinesin family member 21B)
- KIF5C (kinesin family member 5C)
- L1CAM (L1 cell adhesion molecule)
- LAMP5 (lysosomal associated membrane protein family member 5)
- LRIG2 (leucine rich repeats and immunoglobulin like domains 2)
- LRRK2 (leucine rich repeat kinase 2)
- LRRTM1 (leucine rich repeat transmembrane neuronal 1)
- MAP3K12 (mitogen-activated protein kinase kinase kinase 12)
- MAPK8IP3 (mitogen-activated protein kinase 8 interacting protein 3)
- MYO9A (myosin IXA)
- NDRG2 (NDRG family member 2)
- NGFR (nerve growth factor receptor)
- NRSN1 (neurensin 1)
- OTX2 (orthodenticle homeobox 2)
- PALLD (palladin, cytoskeletal associated protein)
- PCDHGB1
- PSEN1 (presenilin 1)
- PTPRF (protein tyrosine phosphatase receptor type F)
- RAC3 (Rac family small GTPase 3)
- RASGRF1 (Ras protein specific guanine nucleotide releasing factor 1)
- RTN4R (reticulon 4 receptor)
- SCN11A (sodium voltage-gated channel alpha subunit 11)
- SETX (senataxin)
- SHTN1 (shootin 1)
- SIRT2 (sirtuin 2)
- SNCA (synuclein alpha)
- STMN2 (stathmin 2)
- SYAP1 (synapse associated protein 1)
- TAOK2 (TAO kinase 2)
- TENM2 (teneurin transmembrane protein 2)
- TUBB3 (tubulin beta 3 class III)
- TWF2 (twinfilin actin binding protein 2)
- USP9X (ubiquitin specific peptidase 9 X-linked)
- WDR47 (WD repeat domain 47)
- WHRN (whirlin)
- ZFYVE27 (zinc finger FYVE-type containing 27)
- ZNF804A (zinc finger protein 804A)
- ZPR1 (ZPR1 zinc finger)

GO term: site of polarized growth
Any part of a cell where non-isotropic growth takes place.
Identifier: GO:0030427
Parent terms: is a cellular anatomical structure
Child terms with annotated genes: growth cone (69); growing cell tip (1)
